# PGR (progesterone receptor) (part 13 of 14)

Organism: Homo sapiens
Source: GTRD 20.06
Method: at least one ChIP-seq meta-cluster of the factor in the promoter, -1000 to +100 bp from the transcription start site

Bound genes, continued:
RPL32P13, RPL32P18, RPL32P23, RPL32P24, RPL32P27, RPL32P29, RPL32P3, RPL32P30, RPL32P4, RPL32P6, RPL34, RPL34-DT, RPL34P10, RPL34P12, RPL34P13, RPL34P17, RPL34P18, RPL34P21, RPL34P22, RPL34P27, RPL34P29, RPL34P30, RPL34P31, RPL34P35, RPL34P5,
RPL34P6, RPL35, RPL35A, RPL35AP, RPL35AP10, RPL35AP17, RPL35AP3, RPL35P10, RPL35P3, RPL35P5, RPL35P9, RPL36, RPL36A, RPL36A-HNRNPH2, RPL36AL, RPL36AP21, RPL36AP26, RPL36AP46, RPL36AP48, RPL36P11, RPL36P15, RPL36P17, RPL36P19, RPL36P20, RPL36P6,
RPL36P7, RPL37, RPL37A, RPL37A-DT, RPL37AP4, RPL37P1, RPL37P10, RPL37P12, RPL37P19, RPL37P25, RPL37P6, RPL37P9, RPL38, RPL39, RPL39L, RPL39P16, RPL39P28, RPL3L, RPL3P1, RPL3P4, RPL3P6, RPL3P7, RPL4, RPL41, RPL41P2,
RPL4P4, RPL5, RPL5P1, RPL5P13, RPL5P14, RPL5P18, RPL5P2, RPL5P20, RPL5P24, RPL5P29, RPL5P30, RPL5P33, RPL5P34, RPL5P6, RPL5P7, RPL6, RPL6P12, RPL6P21, RPL6P25, RPL6P28, RPL6P30, RPL6P31, RPL6P32, RPL6P4, RPL7,
RPL7A, RPL7AP10, RPL7AP12, RPL7AP14, RPL7AP24, RPL7AP26, RPL7AP3, RPL7AP37, RPL7AP39, RPL7AP4, RPL7AP43, RPL7AP47, RPL7AP50, RPL7AP51, RPL7AP54, RPL7AP6, RPL7AP60, RPL7AP73, RPL7AP74, RPL7AP77, RPL7AP79, RPL7AP8, RPL7AP82, RPL7AP83, RPL7L1,
RPL7L1P12, RPL7L1P16, RPL7L1P2, RPL7P10, RPL7P17, RPL7P25, RPL7P29, RPL7P3, RPL7P30, RPL7P4, RPL7P5, RPL7P52, RPL7P7, RPL8, RPL8P3, RPL8P4, RPL8P5, RPL9, RPL9P12, RPL9P14, RPL9P2, RPL9P22, RPL9P24, RPL9P25, RPL9P28,
RPL9P3, RPL9P30, RPL9P6, RPLP0, RPLP0P10, RPLP0P12, RPLP0P2, RPLP0P3, RPLP0P6, RPLP1, RPLP1P10, RPLP1P9, RPLP2, RPLP2P4, RPN1, RPN2, RPP14, RPP21, RPP25, RPP25L, RPP30, RPP38, RPP38-DT, RPP40, RPPH1,
RPPH1-2P, RPRD1A, RPRD1B, RPRD2, RPRM, RPRML, RPS10, RPS10-NUDT3, RPS10P1, RPS10P22, RPS10P5, RPS10P6, RPS10P8, RPS11, RPS11P5, RPS11P7, RPS12, RPS12P10, RPS12P25, RPS12P29, RPS12P6, RPS12P9, RPS13, RPS13P1, RPS13P3,
RPS13P4, RPS13P6, RPS13P8, RPS14, RPS14P1, RPS14P10, RPS15, RPS15A, RPS15AP1, RPS15AP11, RPS15AP14, RPS15AP29, RPS15AP37, RPS15AP39, RPS15AP4, RPS15AP40, RPS15P1, RPS15P5, RPS15P6, RPS15P7, RPS15P8, RPS15P9, RPS16, RPS16P1, RPS16P4,
RPS16P6, RPS16P7, RPS17, RPS17P16, RPS17P2, RPS17P3, RPS17P6, RPS18, RPS18P10, RPS18P3, RPS18P5, RPS19, RPS19BP1, RPS19P1, RPS19P5, RPS2, RPS20, RPS20P15, RPS20P17, RPS20P23, RPS20P28, RPS20P29, RPS20P30, RPS20P31, RPS20P33,
RPS20P6, RPS20P9, RPS21, RPS21-DT, RPS21P1, RPS21P5, RPS23, RPS23P10, RPS23P9, RPS24, RPS24P12, RPS24P5, RPS25, RPS25P10, RPS26, RPS26P21, RPS26P27, RPS26P30, RPS26P45, RPS26P46, RPS26P59, RPS26P9, RPS27, RPS27A, RPS27AP12,
RPS27AP15, RPS27AP3, RPS27AP4, RPS27AP6, RPS27AP8, RPS27L, RPS27P16, RPS27P30, RPS28, RPS28P2, RPS29, RPS29P10, RPS29P14, RPS29P20, RPS29P22, RPS29P28, RPS29P4, RPS29P6, RPS2P1, RPS2P11, RPS2P13, RPS2P16, RPS2P17, RPS2P18, RPS2P20,
RPS2P21, RPS2P23, RPS2P24, RPS2P28, RPS2P29, RPS2P3, RPS2P30, RPS2P31, RPS2P32, RPS2P33, RPS2P35, RPS2P36, RPS2P37, RPS2P38, RPS2P4, RPS2P40, RPS2P45, RPS2P46, RPS2P47, RPS2P48, RPS2P49, RPS2P50, RPS2P52, RPS2P53, RPS2P54,
RPS2P57, RPS2P6, RPS2P7, RPS2P8, RPS3, RPS3A, RPS3AP19, RPS3AP22, RPS3AP24, RPS3AP26, RPS3AP3, RPS3AP32, RPS3AP46, RPS3AP8, RPS3P2, RPS3P3, RPS3P7, RPS4X, RPS4XP10, RPS4XP12, RPS4XP16, RPS4XP18, RPS4XP2, RPS4XP6, RPS4Y1P1,
RPS5, RPS5P2, RPS5P5, RPS5P6, RPS6, RPS6KA1, RPS6KA2, RPS6KA2-IT1, RPS6KA3, RPS6KA4, RPS6KA5, RPS6KA6, RPS6KB1, RPS6KB2, RPS6KC1, RPS6KL1, RPS6P11, RPS6P14, RPS6P17, RPS6P21, RPS6P23, RPS6P25, RPS6P3, RPS6P9, RPS7,
RPS7P11, RPS7P3, RPS7P4, RPS7P8, RPS7P9, RPS8, RPS8P4, RPS8P5, RPS8P6, RPS8P7, RPS8P8, RPS9, RPSA, RPSAP1, RPSAP10, RPSAP11, RPSAP16, RPSAP17, RPSAP18, RPSAP22, RPSAP25, RPSAP27, RPSAP31, RPSAP33, RPSAP39,
RPSAP40, RPSAP47, RPSAP5, RPSAP53, RPSAP54, RPSAP62, RPSAP64, RPSAP65, RPSAP70, RPSAP72, RPTOR, RPUSD1, RPUSD2, RPUSD3, RPUSD4, RRAD, RRAGA, RRAGB, RRAGC, RRAGC-DT, RRAGD, RRAS, RRAS2, RRBP1, RREB1,
RRM1, RRM2, RRM2B, RRM2P2, RRN3, RRN3P1, RRP1, RRP12, RRP15, RRP1B, RRP36, RRP7A, RRP7BP, RRP8, RRP9, RRS1, RRS1-DT, RS1, RSAD1, RSAD2, RSBN1, RSBN1L, RSF1, RSKR, RSL1D1,
RSL24D1, RSPH1, RSPH1-DT, RSPH14, RSPH3, RSPH4A, RSPH6A, RSPH9, RSPO1, RSPO2, RSPO3, RSPO4, RSPRY1, RSRC1, RSRC2, RSRP1, RSU1, RTBDN, RTBDN-AS1, RTCA, RTCB, RTEL1, RTEL1-TNFRSF6B, RTEL1P1, RTF1,
RTF2, RTKN, RTKN2, RTL1, RTL10, RTL3, RTL5, RTL6, RTL8A, RTL8B, RTL8C, RTL9, RTN1, RTN2, RTN3, RTN4, RTN4IP1, RTN4IP1P1, RTN4R, RTN4RL1, RTN4RL1-AS1, RTN4RL2, RTP2, RTP3, RTP4,
RTP5, RTRAF, RTTN, RUBCN, RUBCNL, RUFY1, RUFY2, RUFY3, RUFY4, RUMY1, RUMY2, RUMY4, RUNDC1, RUNDC3A, RUNDC3B, RUNX1T1, RUNX2, RUNX3, RUSC1, RUSC1-AS1, RUSC2, RUSF1, RUSF1-DT, RUVBL1, RUVBL1-AS1,
RUVBL2, RWDD1, RWDD2A, RWDD2B, RWDD3, RWDD3-DT, RWDD4, RXFP1, RXFP3, RXFP4, RXRA, RXRB, RXRG, RXYLT1, RXYLT1-AS1, RYK, RYR1, RYR2, RYR3, RYR3-DT, S100A1, S100A10, S100A11, S100A13, S100A14,
S100A15A, S100A16, S100A2, S100A3, S100A4, S100A5, S100A6, S100A7, S100A7A, S100A7P1, S100A8, S100A9, S100B, S100P, S100PBP, S1PR1, S1PR2, S1PR3, S1PR4, S1PR5, SAA1, SAA2, SAA2-SAA4, SAA3P, SAAL1,
SAC3D1, SACK1A, SACK1A-AS1, SACK1B, SACK1C, SACK1D, SACK1E, SACK1F, SACK1G, SACK1H, SACM1L, SACS, SAE1, SAFB, SAFB2, SAG, SAGE1, SAILR, SALL1, SALL2, SALL3, SALL4, SALL4P1, SALL4P5, SAMD10,
SAMD11, SAMD11P1, SAMD12, SAMD13, SAMD14, SAMD15, SAMD3, SAMD4A, SAMD4B, SAMD5, SAMD7, SAMD8, SAMHD1, SAMM50, SAMMSON, SAMSN1, SAMTOR, SANBR, SAP130, SAP18, SAP18P3, SAP25, SAP30, SAP30-DT, SAP30BP,
SAP30BP-AS1, SAP30L, SAP30L-AS1, SAPCD1, SAPCD2, SAPCD2P4, SAR1A, SAR1B, SARAF, SARDH, SARM1, SARNP, SARS1, SARS2, SART1, SART3, SASH1, SASH3, SASS6, SAT1, SAT1-DT, SAT2, SATB1, SATB2, SATB2-AS1,
SAV1, SAXO1, SAXO2, SAXO3, SAXO4, SAXO5, SAXO6, SAYSD1, SBDS, SBDSP1, SBF1, SBF1P1, SBF2, SBF2-AS1, SBK1, SBK2, SBNO1, SBNO1-AS1, SBNO2, SBSPON, SC5D, SCAANT1, SCAF1, SCAF11, SCAF4,
SCAF8, SCAI, SCAMP1, SCAMP1-AS1, SCAMP2, SCAMP3, SCAMP4, SCAMP5, SCAND1, SCAND3, SCAND3-AS1, SCAP, SCAPER, SCARA3, SCARA5, SCARB1, SCARB2, SCARF1, SCARF2, SCARNA12, SCARNA13, SCARNA16, SCARNA17, SCARNA18B, SCARNA2,
SCARNA20, SCARNA22, SCARNA4, SCARNA5, SCARNA7, SCARNA9, SCART1, SCAT1, SCAT2, SCAT8, SCCPDH, SCD, SCD5, SCDAL, SCEL, SCFD1, SCFD2, SCFD2-AS1, SCG2, SCG3, SCG5, SCGB1A1, SCGB1D1, SCGB1D2, SCGB1D4,
SCGB2A1, SCGB2A2, SCGB2B2, SCGB3A1, SCGB3A2, SCGN, SCHIP1, SCHLAP1, SCIMP, SCIN, SCIRT, SCLT1, SCLY, SCMH1, SCMH1-DT, SCML1, SCML2, SCML2P1, SCML4, SCN11A, SCN1B, SCN2A, SCN2B, SCN3B, SCN4A,
SCN4B, SCN5A, SCN7A, SCN8A, SCN9A, SCNN1A, SCNN1B, SCNN1D, SCNN1G, SCO1, SCO2, SCOC, SCP2, SCPEP1, SCRIB, SCRN1, SCRN2, SCRN3, SCRT1, SCRT2, SCT, SCTR, SCTR-AS1, SCUBE1, SCUBE1-AS1,
SCUBE1-AS2, SCUBE2, SCUBE3, SCX, SCYL1, SCYL2, SCYL3, SDAD1, SDAD1P1, SDC1, SDC2, SDC3, SDC4, SDCBP, SDCBP2, SDCBP2-AS1, SDCCAG8, SDE2, SDF2, SDF2L1, SDF4, SDHA, SDHAF1, SDHAF2, SDHAF3,
SDHAF4, SDHAP1, SDHAP2, SDHAP3, SDHAP4, SDHB, SDHC, SDHD, SDK1, SDK1-AS1, SDK2, SDR16C5, SDR16C6P, SDR39U1, SDR42E1, SDR42E2, SDS, SDSL, SEC11A, SEC11C, SEC13, SEC14L1, SEC14L1P1, SEC14L2, SEC14L3,
SEC14L5, SEC14L6, SEC16A, SEC1P, SEC22A, SEC22B, SEC22C, SEC23A, SEC23A-AS1, SEC23B, SEC23IP, SEC24A, SEC24B, SEC24B-AS1, SEC24C, SEC24D, SEC31A, SEC31B, SEC61A1, SEC61A2, SEC61B, SEC61G, SEC61G-DT, SEC62, SEC63,
SECISBP2, SECISBP2L, SECTM1, SEH1L, SEL1L, SEL1L2, SEL1L3, SELENBP1, SELENOF, SELENOH, SELENOI, SELENOK, SELENOM, SELENON, SELENOO, SELENOOLP, SELENOP, SELENOS, SELENOT, SELENOV, SELENOW, SELL, SELPLG, SEM1, SEMA3A,
SEMA3B, SEMA3C, SEMA3D, SEMA3E, SEMA3F, SEMA3F-AS1, SEMA3G, SEMA4A, SEMA4B, SEMA4C, SEMA4D, SEMA4F, SEMA4G, SEMA5A, SEMA5B, SEMA6A, SEMA6A-AS1, SEMA6A-AS2, SEMA6B, SEMA6C, SEMA6D, SEMA7A, SENP1, SENP2, SENP3,
SENP5, SENP6, SENP7, SENP8, SEPHS1, SEPSECS, SEPTIN1, SEPTIN10, SEPTIN11, SEPTIN12, SEPTIN14, SEPTIN2, SEPTIN3, SEPTIN4, SEPTIN4-AS1, SEPTIN5, SEPTIN6, SEPTIN7, SEPTIN7-DT, SEPTIN7P1, SEPTIN7P10, SEPTIN7P11, SEPTIN7P12, SEPTIN7P13, SEPTIN7P2,
SEPTIN7P6, SEPTIN7P9, SEPTIN8, SEPTIN9, SEPTIN9-DT, SERAC1, SERBP1, SERF2, SERGEF, SERHL, SERHL2, SERINC1, SERINC2, SERINC3, SERINC4, SERINC5, SERP1, SERP2, SERPINA1, SERPINA10, SERPINA11, SERPINA12, SERPINA13P, SERPINA2, SERPINA3,
SERPINA4, SERPINA5, SERPINA6, SERPINA7, SERPINB1, SERPINB11, SERPINB13, SERPINB2, SERPINB5, SERPINB6, SERPINB7, SERPINB8, SERPINB9, SERPINC1, SERPINE1, SERPINE2, SERPINE3, SERPINF1, SERPINF2, SERPING1, SERPINH1, SERPINI1, SERPINI2, SERTAD1, SERTAD2,
SERTAD3, SERTAD3-AS1, SERTAD4, SESN1, SESN2, SESN3, SESTD1, SET, SETBP1, SETBP1-DT, SETD1A, SETD1B, SETD2, SETD3, SETD4, SETD5, SETD6, SETD9, SETDB1, SETDB2, SETMAR, SETP11, SETX, SEZ6, SEZ6L,
SEZ6L2, SF1, SF3A1, SF3A2, SF3A2P1, SF3A3, SF3A3P1, SF3B1, SF3B2, SF3B3, SF3B4, SF3B5, SF3B6, SFI1, SFMBT1, SFMBT2, SFN, SFPQ, SFR1, SFRP1, SFRP4, SFRP5, SFSWAP, SFT2D1, SFT2D2,
SFT2D3, SFTA1P, SFTA2, SFTA3, SFTPA1, SFTPA2, SFTPB, SFTPC, SFTPD, SFXN1, SFXN2, SFXN3, SFXN4, SFXN5, SGCA, SGCB, SGCD, SGCE, SGF29, SGIP1, SGK1, SGK2, SGK3, SGMS1, SGMS2,
SGO1, SGO2, SGPL1, SGPP1, SGPP2, SGSH, SGSM1, SGSM2, SGSM3, SGTA, SGTB, SH2B1, SH2B2, SH2B3, SH2D1B, SH2D2A, SH2D3A, SH2D3C, SH2D4A, SH2D4B, SH2D5, SH2D6, SH2D7, SH3BGR, SH3BGRL,
SH3BGRL2, SH3BGRL3, SH3BP1, SH3BP2, SH3BP4, SH3BP5, SH3BP5-AS1, SH3BP5L, SH3D19, SH3GL1, SH3GL1P1, SH3GL2, SH3GL3, SH3GLB1, SH3GLB2, SH3KBP1, SH3PXD2A, SH3PXD2A-AS1, SH3PXD2B, SH3RF1, SH3RF2, SH3RF3, SH3TC1, SH3TC2, SH3TC2-DT,
SH3YL1, SHANK1, SHANK2, SHANK2-AS1, SHANK2-AS3, SHARPIN, SHB, SHBG, SHC1, SHC2, SHC3, SHC4, SHCBP1, SHCBP1L, SHD, SHE, SHF, SHFL, SHH, SHISA2, SHISA3, SHISA4, SHISA5, SHISA6, SHISA7,
SHISA8, SHISA9, SHISAL1, SHISAL2A, SHISAL2B, SHKBP1, SHLD1, SHLD2, SHLD3, SHMT1, SHMT2, SHOC1, SHOC2, SHOX2, SHPK, SHPRH, SHQ1, SHROOM1, SHROOM2, SHROOM3, SHROOM4, SHTN1, SI, SIAE, SIAH1,
SIAH2, SIDT1, SIDT2, SIGIRR, SIGLEC1, SIGLEC10, SIGLEC11, SIGLEC15, SIGLEC17P, SIGLECL1, SIGMAR1, SIK2, SIK3, SIKE1, SIL1, SIM1, SIM2, SIMC1, SIN3A, SIN3B, SINHCAF, SINHCAFP3, SIPA1, SIPA1L1, SIPA1L1-AS1,
SIPA1L2, SIPA1L3, SIRAL1, SIRAL2, SIRPA, SIRPB2, SIRPG, SIRT1, SIRT2, SIRT3, SIRT4, SIRT5, SIRT6, SIRT7, SIT1, SIVA1, SIX1, SIX2, SIX3, SIX3-AS1, SIX4, SIX5, SIX6, SKA1, SKA2,
SKA3, SKAP1, SKAP2, SKI, SKIC2, SKIC3, SKIC8, SKIDA1, SKIL, SKOR1, SKOR1-AS1, SKOR2, SKP1, SKP2, SLA, SLA2, SLAIN1, SLAIN2, SLAMF1, SLAMF7, SLAMF8, SLBP, SLC10A1, SLC10A3, SLC10A5P1,
SLC10A6, SLC10A7, SLC11A1, SLC11A2, SLC12A1, SLC12A2, SLC12A2-DT, SLC12A3, SLC12A4, SLC12A5, SLC12A5-AS1, SLC12A6, SLC12A7, SLC12A8, SLC12A9, SLC12A9-AS1, SLC13A2, SLC13A3, SLC13A4, SLC13A5, SLC14A1, SLC14A2, SLC15A2, SLC15A3, SLC15A4,
SLC16A1, SLC16A10, SLC16A11, SLC16A12, SLC16A13, SLC16A14, SLC16A14P1, SLC16A2, SLC16A3, SLC16A5, SLC16A6, SLC16A7, SLC16A8, SLC16A9, SLC17A2, SLC17A3, SLC17A5, SLC17A6, SLC17A7, SLC17A8, SLC17A9, SLC18A1, SLC18A2, SLC18A2-AS1, SLC18A3,
SLC18B1, SLC19A1, SLC19A2, SLC19A3, SLC1A1, SLC1A2, SLC1A2-AS1, SLC1A2-AS2, SLC1A3, SLC1A3-AS1, SLC1A4, SLC1A5, SLC1A6, SLC1A7, SLC20A1, SLC20A2, SLC22A1, SLC22A11, SLC22A12, SLC22A14, SLC22A15, SLC22A16, SLC22A17, SLC22A2, SLC22A20P,
SLC22A23, SLC22A3, SLC22A31, SLC22A4, SLC22A5, SLC22A6, SLC22A7, SLC22A8, SLC23A1, SLC23A2, SLC23A3, SLC24A1, SLC24A3, SLC24A3-AS1, SLC24A4, SLC24A5, SLC25A1, SLC25A10, SLC25A11, SLC25A12, SLC25A13, SLC25A14, SLC25A15, SLC25A16, SLC25A17,
SLC25A18, SLC25A19, SLC25A2, SLC25A20, SLC25A21, SLC25A21-AS1, SLC25A22, SLC25A23, SLC25A24, SLC25A25, SLC25A26, SLC25A27, SLC25A28, SLC25A29, SLC25A3, SLC25A30, SLC25A32, SLC25A33, SLC25A34, SLC25A35, SLC25A36, SLC25A37, SLC25A38, SLC25A39, SLC25A39P2,
SLC25A4, SLC25A40, SLC25A42, SLC25A43, SLC25A44, SLC25A45, SLC25A46, SLC25A47, SLC25A48, SLC25A48-AS1, SLC25A5, SLC25A5-AS1, SLC25A51, SLC25A51P2, SLC25A51P4, SLC25A52, SLC25A53, SLC25A5P1, SLC25A5P5, SLC25A6, SLC25A6P6, SLC26A1, SLC26A10P, SLC26A11, SLC26A2,
SLC26A4, SLC26A5, SLC26A6, SLC26A7, SLC26A8, SLC26A9, SLC27A1, SLC27A2, SLC27A3, SLC27A4, SLC27A5, SLC27A6, SLC28A2, SLC28A2-AS1, SLC29A1, SLC29A2, SLC29A3, SLC29A4, SLC2A1, SLC2A1-DT, SLC2A10, SLC2A11, SLC2A12, SLC2A13, SLC2A14,
SLC2A2, SLC2A3, SLC2A4, SLC2A4RG, SLC2A5, SLC2A6, SLC2A8, SLC2A9, SLC2A9-AS1, SLC30A1, SLC30A10, SLC30A2, SLC30A3, SLC30A4, SLC30A5, SLC30A6, SLC30A6-DT, SLC30A7, SLC30A8, SLC30A9, SLC31A1, SLC31A2, SLC32A1, SLC33A1, SLC33A2,
SLC34A1, SLC34A2, SLC35A1, SLC35A2, SLC35A3, SLC35A4, SLC35A5, SLC35B1, SLC35B2, SLC35B3, SLC35B4, SLC35C1, SLC35D1, SLC35D2, SLC35D4, SLC35E1, SLC35E2B, SLC35E3, SLC35E4, SLC35F1, SLC35F2, SLC35F3, SLC35F4, SLC35F5, SLC35F6,
SLC35G1, SLC35G2, SLC35G3, SLC35G5, SLC35G6, SLC35H1, SLC36A1, SLC36A2, SLC36A3, SLC36A4, SLC37A1, SLC37A2, SLC37A3, SLC37A4, SLC38A1, SLC38A10, SLC38A11, SLC38A12, SLC38A2, SLC38A2-AS1, SLC38A3, SLC38A4, SLC38A4-AS1, SLC38A5, SLC38A6,
SLC38A7, SLC38A8, SLC38A9, SLC39A1, SLC39A10, SLC39A11, SLC39A12, SLC39A12-AS1, SLC39A13, SLC39A13-AS1, SLC39A14, SLC39A2, SLC39A3, SLC39A4, SLC39A5, SLC39A6, SLC39A7, SLC39A8, SLC39A9, SLC3A1, SLC3A2, SLC40A1, SLC41A1, SLC41A2, SLC41A3,
SLC41A3-AS1, SLC43A1, SLC43A2, SLC43A3, SLC44A1, SLC44A2, SLC44A3, SLC44A3-AS1, SLC44A4, SLC45A1, SLC45A2, SLC45A3, SLC45A4, SLC45A4-AS1, SLC46A1, SLC46A2, SLC46A3, SLC47A1, SLC47A1P1, SLC47A2, SLC48A1, SLC49A3, SLC49A4, SLC4A1, SLC4A10,
SLC4A11, SLC4A1AP, SLC4A1APP2, SLC4A2, SLC4A3, SLC4A4, SLC4A5, SLC4A7, SLC4A8, SLC4A8-AS1, SLC4A9, SLC50A1, SLC51A, SLC51B, SLC52A1, SLC52A2, SLC52A3, SLC5A10, SLC5A11, SLC5A12, SLC5A2, SLC5A3, SLC5A4-AS1, SLC5A5, SLC5A6,
SLC5A7, SLC5A9, SLC60A1, SLC60A2, SLC60A2-DT, SLC60A2P1, SLC61A1, SLC66A1, SLC66A1LP, SLC66A2, SLC66A3, SLC67A1, SLC67A1-AS, SLC67A2, SLC68A1, SLC6A1, SLC6A1-AS1, SLC6A11, SLC6A12, SLC6A12-AS1, SLC6A13, SLC6A14, SLC6A14P3, SLC6A15, SLC6A16,
SLC6A17, SLC6A17-AS1, SLC6A18, SLC6A19, SLC6A2, SLC6A20, SLC6A3, SLC6A4, SLC6A5, SLC6A6, SLC6A7, SLC6A8, SLC6A9, SLC71A1, SLC71A2, SLC71A3P, SLC75A1, SLC7A1, SLC7A10, SLC7A11, SLC7A11-AS1, SLC7A13, SLC7A2, SLC7A3, SLC7A4,
SLC7A5, SLC7A5P1, SLC7A6, SLC7A6OS, SLC7A7, SLC7A8, SLC7A9, SLC8A1, SLC8A2, SLC8A3, SLC8B1, SLC9A1, SLC9A2, SLC9A3, SLC9A3-OT1, SLC9A3P2, SLC9A3P3, SLC9A4, SLC9A5, SLC9A6, SLC9A7, SLC9A7P1, SLC9A8, SLC9A9, SLC9B1,
SLC9B1P3, SLC9B2, SLC9C1, SLC9C2, SLC9D1, SLCO1A2, SLCO2A1, SLCO2B1, SLCO3A1, SLCO4A1, SLCO4A1-AS1, SLCO4C1, SLCO5A1, SLCO5A1-AS1, SLCO6A1, SLEAR, SLF1, SLF2, SLFN11, SLFN12, SLFN12L, SLFN13, SLFN5, SLFNL1, SLFNL1-AS1,
SLIRP, SLIRP-OT1, SLIRPP2, SLIT1, SLIT2, SLIT3, SLITRK2, SLITRK3, SLITRK4, SLITRK5, SLITRK6, SLK, SLMAP, SLN, SLPI, SLTM, SLU7, SLURP1, SLX4, SLX4IP, SLX9, SMAD1, SMAD1-AS1, SMAD1-AS2, SMAD2,
SMAD3, SMAD3-AS1, SMAD4, SMAD5, SMAD5-AS1, SMAD6, SMAD7, SMAD9, SMAGP, SMAP1, SMAP2, SMARCA1, SMARCA2, SMARCA4, SMARCA5, SMARCAD1, SMARCAD1-DT, SMARCAL1, SMARCB1, SMARCC1, SMARCC2, SMARCD1, SMARCD2, SMARCD3, SMARCE1,
SMARCE1P1, SMARCE1P2, SMASR, SMBD1P, SMC1A, SMC1B, SMC2, SMC3, SMC4, SMC4P1, SMC5, SMC6, SMCHD1, SMCO1, SMCO2, SMCO4, SMCP, SMCR8, SMDT1, SMG1, SMG1P1, SMG1P3, SMG1P5, SMG5, SMG6,
SMG7, SMG7-AS1, SMG8, SMG9, SMIM1, SMIM10, SMIM10L1, SMIM10L2A, SMIM10L2B, SMIM11P2, SMIM12, SMIM13, SMIM14, SMIM14-DT, SMIM15, SMIM15P2, SMIM17, SMIM18, SMIM19, SMIM2-AS1, SMIM20, SMIM22, SMIM23, SMIM24, SMIM26,
SMIM29, SMIM29-AS1, SMIM30, SMIM31, SMIM35, SMIM36, SMIM43, SMIM45, SMIM47, SMIM5, SMIM7, SMIM9, SMKR1, SMNDC1, SMO, SMOC1, SMOC2, SMOX, SMPD1, SMPD2, SMPD3, SMPD4, SMPD4BP, SMPD4P2, SMPDL3A,
SMPDL3B, SMS, SMTN, SMTNL2, SMU1, SMUG1, SMUG1-AS1, SMUG1P1, SMURF1, SMURF2, SMYD2, SMYD3, SMYD4, SMYD5, SNAI1, SNAI2, SNAI3, SNAI3-AS1, SNAP23, SNAP23P1, SNAP25, SNAP25-AS1, SNAP29, SNAP47, SNAP91,
SNAPC1, SNAPC2, SNAPC3, SNAPC4, SNAPC5, SNAPIN, SNCA, SNCA-AS1, SNCAIP, SNCAIP-AS2, SNCAIP-AS3, SNCB, SNCG, SND1, SNED1, SNF8, SNHG1, SNHG10, SNHG11, SNHG12, SNHG15, SNHG16, SNHG17, SNHG18, SNHG19,
SNHG20, SNHG21, SNHG25, SNHG26, SNHG28, SNHG29, SNHG3, SNHG31, SNHG32, SNHG33, SNHG35, SNHG4, SNHG5, SNHG7, SNHG8, SNIP1, SNN, SNORA10, SNORA11B, SNORA11F, SNORA12, SNORA13, SNORA14B, SNORA16A, SNORA16B,
SNORA17A, SNORA17B, SNORA18, SNORA19, SNORA1B, SNORA21, SNORA21B, SNORA22, SNORA22B, SNORA22C, SNORA24, SNORA24B, SNORA26, SNORA28, SNORA2C, SNORA30, SNORA31, SNORA36C, SNORA37, SNORA38, SNORA38B, SNORA3A, SNORA3C, SNORA40, SNORA41B,
SNORA44, SNORA46, SNORA47, SNORA48, SNORA49, SNORA50B, SNORA50C, SNORA50D, SNORA52, SNORA53, SNORA56, SNORA57, SNORA5A, SNORA5C, SNORA60, SNORA61, SNORA62, SNORA63, SNORA63B, SNORA63D, SNORA64, SNORA68B, SNORA70, SNORA70C, SNORA70G,
SNORA70H, SNORA71A, SNORA71C, SNORA71D, SNORA71E, SNORA72, SNORA73, SNORA73A, SNORA73B, SNORA74, SNORA74A, SNORA74C-1, SNORA74C-2, SNORA74D, SNORA75, SNORA77, SNORA78, SNORA7A, SNORA80A, SNORA80B, SNORA80C, SNORA80D, SNORA81, SNORA84, SNORA9,
SNORA9B, SNORC, SNORD100, SNORD101, SNORD104, SNORD107, SNORD109A, SNORD110, SNORD112, SNORD114-1, SNORD114-2, SNORD114-23, SNORD114-24, SNORD114-3, SNORD115-1, SNORD115-10, SNORD115-12, SNORD115-15, SNORD115-16, SNORD115-17, SNORD115-2, SNORD115-20, SNORD115-21, SNORD115-23, SNORD115-25,
SNORD115-31, SNORD115-40, SNORD115-41, SNORD115-43, SNORD115-9, SNORD116-1, SNORD116-20, SNORD116-21, SNORD116-22, SNORD116-3, SNORD116-4, SNORD116-9, SNORD118, SNORD124, SNORD12B, SNORD12C, SNORD13, SNORD13P3, SNORD14, SNORD14A, SNORD14B, SNORD14C, SNORD14D, SNORD14E, SNORD15A,
SNORD17, SNORD19, SNORD19B, SNORD19C, SNORD1A, SNORD1B, SNORD1C, SNORD2, SNORD20, SNORD22, SNORD23, SNORD24, SNORD25, SNORD26, SNORD27, SNORD29, SNORD32A, SNORD33, SNORD34, SNORD35A, SNORD35B, SNORD36A, SNORD36B, SNORD36C, SNORD37,
SNORD38A, SNORD41, SNORD42A, SNORD42B, SNORD43, SNORD45B, SNORD45C, SNORD46, SNORD48, SNORD49A, SNORD4A, SNORD4B, SNORD5, SNORD50B, SNORD52, SNORD54, SNORD55, SNORD56, SNORD56B, SNORD57, SNORD58A, SNORD58B, SNORD59A, SNORD60, SNORD61,
SNORD62A, SNORD63B, SNORD65B, SNORD65C, SNORD66, SNORD69, SNORD7, SNORD71, SNORD74B, SNORD77B, SNORD82, SNORD83B, SNORD84, SNORD86, SNORD88A, SNORD88B, SNORD88C, SNORD90, SNORD92, SNORD93, SNORD94, SNORD95, SNPH, SNRK, SNRNP200,
SNRNP25, SNRNP27, SNRNP35, SNRNP40, SNRNP48, SNRNP70, SNRPA, SNRPA1, SNRPA1-DT, SNRPB, SNRPB2, SNRPB2P1, SNRPBP1, SNRPC, SNRPD1, SNRPD2, SNRPD3, SNRPE, SNRPEP8, SNRPEP9, SNRPF, SNRPF-DT, SNRPFP4, SNRPG, SNRPGP19,
SNRPN, SNTA1, SNTB1, SNTB2, SNTG1, SNTG2, SNTG2-AS1, SNTN, SNU13, SNUPN, SNURF, SNW1, SNX1, SNX10, SNX10-AS1, SNX11, SNX12, SNX13, SNX14, SNX15, SNX16, SNX17, SNX18, SNX18P2, SNX18P27,
SNX19, SNX2, SNX21, SNX22, SNX24, SNX25, SNX25P1, SNX27, SNX29, SNX29-AS2, SNX29P2, SNX2P2, SNX3, SNX30, SNX30-DT, SNX31, SNX32, SNX33, SNX4, SNX5, SNX6, SNX7, SNX8, SNX9, SOAT1,
SOAT2, SOBP, SOCS1, SOCS2, SOCS2-AS1, SOCS3, SOCS3-DT, SOCS4, SOCS5, SOCS5P2, SOCS5P3, SOCS5P5, SOCS6, SOCS7, SOD1, SOD2, SOD3, SOFU1, SOHLH1, SOHLH2, SON, SORBS1, SORBS2, SORBS2-AS1, SORBS3,
SORCS1, SORCS2, SORCS3, SORD, SORD2P, SORL1, SORL1-AS1, SORT1, SOS1, SOS2, SOST, SOWAHA, SOWAHB, SOWAHC, SOWAHD, SOX1-OT, SOX10, SOX12, SOX13, SOX14, SOX15, SOX17, SOX18, SOX2, SOX2-OT,
SOX21, SOX21-AS1, SOX3, SOX30, SOX4, SOX5, SOX6, SOX7, SOX7-AS1, SOX8, SOX9, SOX9-AS1, SP1, SP100, SP110, SP140, SP140L, SP2, SP3, SP4, SP5, SP6, SP7, SP8, SP9,
SPA17, SPAAR, SPACA1, SPACA3, SPACA5, SPACA6, SPACA6-AS1, SPACA7, SPACA7BP, SPACA9, SPAG1, SPAG16, SPAG17, SPAG4, SPAG5, SPAG6, SPAG7, SPAG8, SPAG9, SPAM1, SPARC, SPARCL1, SPART, SPART-AS1, SPAST,
SPATA1, SPATA12, SPATA13, SPATA13-AS1, SPATA16, SPATA17, SPATA18, SPATA2, SPATA20, SPATA21, SPATA22, SPATA24, SPATA2L, SPATA3, SPATA3-AS1, SPATA31E1, SPATA31F3, SPATA31G1, SPATA32, SPATA33, SPATA4, SPATA41, SPATA45, SPATA46, SPATA6,
SPATA6L, SPATA7, SPATA8, SPATA8-AS1, SPATA9, SPATC1, SPATC1L, SPATS1, SPATS2, SPATS2L, SPC24, SPC25, SPCS1, SPCS2, SPCS2P1, SPCS3, SPCS3-AS1, SPDEF, SPDL1, SPDYA, SPDYC, SPECC1, SPECC1-DT, SPECC1L, SPECC1L-ADORA2A,
SPECC1P2, SPEF1, SPEF2, SPEG, SPEM2, SPEN, SPEN-AS1, SPESP1, SPG11, SPG21, SPHAR, SPHK1, SPHK2, SPHKAP, SPI1, SPIB, SPICE1, SPICP4, SPIDR, SPIN1, SPIN2A, SPIN2B, SPIN2P1, SPIN3, SPIN4,
SPINDOC, SPINK13, SPINK14, SPINK2, SPINK4, SPINK5, SPINK6, SPINK8, SPINT1, SPINT1-AS1, SPINT2, SPINT3, SPIRE1, SPIRE2, SPMAP1, SPMAP2, SPMAP2L, SPMIP10, SPMIP2, SPMIP3, SPMIP4, SPMIP5, SPMIP6, SPMIP8, SPMIP9,
SPN, SPNS1, SPNS2, SPNS3, SPO11, SPOCD1, SPOCK1, SPOCK2, SPOCK3, SPON1, SPON2, SPOP, SPOPL, SPOUT1, SPP1, SPPL2A, SPPL2B, SPPL2C, SPPL3, SPR, SPRED1, SPRED2, SPRED3, SPRING1, SPRR1A,
SPRR2D, SPRR4, SPRTN, SPRY1, SPRY2, SPRY3, SPRY4, SPRYD3, SPRYD4, SPRYD7, SPSB1, SPSB3, SPSB4, SPTA1, SPTAN1, SPTB, SPTBN1, SPTBN2, SPTBN4, SPTBN5, SPTLC1, SPTLC1P4, SPTLC2, SPTLC3, SPTSSA,
SPTSSB, SPTY2D1, SPX, SQLE, SQLE-DT, SQOR, SQSTM1, SRA1, SRARP, SRBD1, SRC, SRCAP, SRCAP-AS1, SRCIN1, SRD5A1, SRD5A2, SRD5A3, SRD5A3-AS1, SREBF1, SREBF2, SREK1, SREK1IP1, SRF, SRFBP1, SRGAP1,
SRGAP2, SRGAP2B, SRGAP2C, SRGAP3, SRGAP3-AS3, SRGAP3-AS4, SRGN, SRI, SRI-AS1, SRL, SRM, SRMS, SRP14, SRP14-DT, SRP14P2, SRP19, SRP54, SRP68, SRP68P1, SRP68P3, SRP72, SRP72P2, SRP9, SRPK1, SRPK2,
SRPK2P1, SRPK3, SRPRA, SRPRB, SRPX, SRPX2, SRR, SRRD, SRRM1, SRRM1P1, SRRM2, SRRM2-AS1, SRRM3, SRRM4, SRRM4-AS1, SRRM5, SRRT, SRSF1, SRSF10, SRSF11, SRSF12, SRSF2, SRSF3, SRSF4, SRSF5,
SRSF6, SRSF7, SRSF8, SRSF9, SRXN1, SS18, SS18L1, SS18L2, SSB, SSBL3P, SSBL5P, SSBP1, SSBP2, SSBP3, SSBP3P4, SSBP3P5, SSBP4, SSC4D, SSC5D, SSH1, SSH2, SSH3, SSMEM1, SSNA1, SSPN,
SSPN-AS1, SSPOP, SSR1, SSR1P2, SSR2, SSR3, SSR4, SSR4P1, SSRP1, SSTR1, SSTR2, SSTR3, SSTR5, SSTR5-AS1, SSU72, SSU72-AS1, SSUH2, SSX1, SSX2IP, SSX5, SSX8P, SSX9P, ST13, ST13P12, ST13P15,
ST13P19, ST13P20, ST13P4, ST13P9, ST14, ST18, ST20, ST20-MTHFS, ST3GAL1, ST3GAL2, ST3GAL3, ST3GAL4, ST3GAL5, ST3GAL6, ST6GAL1, ST6GAL2, ST6GALNAC1, ST6GALNAC2, ST6GALNAC2P1, ST6GALNAC3, ST6GALNAC4, ST6GALNAC4P1, ST6GALNAC5, ST6GALNAC6, ST6GALNAC6-1,
ST7-AS1, ST7-AS2, ST7-OT4, ST7L, ST8SIA1, ST8SIA2, ST8SIA3, ST8SIA4, ST8SIA5, ST8SIA5-DT, ST8SIA6, ST8SIA6-AS1, STAB1, STAB2, STAC, STAC2, STAC3, STAG1, STAG1-DT, STAG2, STAG3, STAG3L1, STAG3L3, STAG3L4, STAG3L5P,
STAM, STAM-DT, STAM2, STAMBP, STAMBPL1, STAP2, STAR, STARD10, STARD13, STARD13-AS, STARD3, STARD3NL, STARD4, STARD4-AS1, STARD5, STARD6, STARD7, STARD8, STARD9, STAT1, STAT2, STAT3, STAT4, STAT4-AS1, STAT5A,
STAT5B, STAT6, STAU1, STAU2, STAU2-AS1, STBD1, STC1, STC2, STEAP1, STEAP2, STEAP2-AS1, STEAP3, STEAP3-AS1, STEAP4, STEEP1, STIL, STIM1, STIM1-AS1, STIM2, STIM2-AS1, STIMATE, STIMATE-MUSTN1, STING1, STIP1, STK10,
STK11, STK11IP, STK16, STK17A, STK17B, STK24, STK25, STK26, STK3, STK31, STK32A, STK32B, STK32C, STK33, STK35, STK36, STK38, STK38L, STK4, STK4-DT, STK40, STKLD1, STMN1, STMN2, STMN3,
STMND1, STMP1, STN1, STOM, STOML1, STOML2, STOML3, STON1, STON1-GTF2A1L, STON2, STOX1, STOX2, STPG1, STPG2, STPG3, STPG3-AS1, STPG4, STRA6, STRADA, STRADB, STRAP, STRBP, STRC, STRIP1, STRIP2,
STRN, STRN3, STRN4, STS, STT3A, STT3A-AS1, STT3B, STUB1, STUB1-DT, STUM, STX10, STX11, STX12, STX16, STX16-NPEPL1, STX17, STX18, STX18-AS1, STX18-IT1, STX18P1, STX19, STX1A, STX1B, STX2, STX3,
STX4, STX5, STX5-DT, STX6, STX7, STX8, STXBP1, STXBP2, STXBP3, STXBP4, STXBP5, STXBP5-AS1, STXBP5L, STXBP6, STYK1, STYX, STYXL1, STYXL2, SUB1, SUCLA2, SUCLA2-AS1, SUCLG1, SUCLG2, SUCLG2-DT, SUCNR1,
SUCO, SUDS3, SUFU, SUGCT, SUGP1, SUGP2, SUGT1, SUGT1-DT, SUGT1P1, SUGT1P2, SUGT1P3, SUGT1P4-STRA6LP, SUGT1P4-STRA6LP-CCDC180, SULF1, SULF2, SULT1A1, SULT1A2, SULT1C2, SULT1C2P2, SULT1C4, SULT1C5P, SULT2B1, SULT4A1, SULT6B1, SUMF2,
SUMO1, SUMO2, SUMO2P12, SUMO2P14, SUMO2P15, SUMO2P19, SUMO3, SUMO4, SUN1, SUN2, SUN3, SUOX, SUPT16H, SUPT16HP1, SUPT20H, SUPT20HL1, SUPT20HL2, SUPT3H, SUPT4H1, SUPT5H, SUPT6H, SUPT7L, SUPV3L1, SURF1, SURF2,
SURF4, SURF6, SUSD1, SUSD2, SUSD3, SUSD4, SUSD5, SUSD6, SUV39H1, SUV39H2, SUZ12, SV2A, SV2B, SV2C, SVBP, SVEP1, SVIL, SVIL-AS1, SVIP, SVOP, SVOPL, SWAP70, SWI5, SWSAP1, SWT1,
SYAP1, SYBU, SYCE1, SYCE1L, SYCE2, SYCE3, SYCN, SYCP1, SYCP2, SYCP2L, SYCP3, SYDE1, SYDE2, SYF2, SYK, SYMPK, SYN1, SYN2, SYN3, SYNC, SYNCRIP, SYNCRIPP1, SYNDIG1, SYNDIG1L, SYNE1,
SYNE1-AS1, SYNE2, SYNE3, SYNE3-AS1, SYNE4, SYNGAP1, SYNGR1, SYNGR2, SYNGR3, SYNGR4, SYNJ1, SYNJ2, SYNJ2-IT1, SYNJ2BP, SYNJ2BP-COX16, SYNM, SYNPO, SYNPO2, SYNPO2L, SYNPO2L-AS1, SYNPR, SYNRG, SYP, SYPL1, SYPL1P2,
SYPL2, SYS1, SYS1-DBNDD2, SYSRN, SYT1, SYT10, SYT11, SYT12, SYT13, SYT14, SYT15, SYT15B, SYT16, SYT17, SYT2, SYT3, SYT4, SYT5, SYT6, SYT7, SYT8, SYT9, SYT9-AS1, SYTL1, SYTL2,
SYTL3, SYTL4, SYTL5, SYVN1, SZRD1, SZT2, SZT2-AS1, TAB1, TAB2, TAB3, TAC1, TAC3, TAC4, TACC1, TACC2, TACC3, TACO1, TACR1, TACR1-AS1, TACR2, TACR3, TACSTD2, TADA1, TADA2A, TADA2B,
TADA3, TAF1, TAF10, TAF11, TAF12, TAF13, TAF15, TAF1A, TAF1A-AS1, TAF1B, TAF1C, TAF1D, TAF1L, TAF2, TAF3, TAF4, TAF4B, TAF5, TAF5L, TAF5LP1, TAF6, TAF6L, TAF7, TAF8, TAF9,
TAF9B, TAFA1, TAFA2, TAFA4, TAFA5-AS1, TAFAZZIN, TAGAP, TAGAP-AS1, TAGLN, TAGLN2, TAGLN3, TAL1, TAL2, TALDO1, TAMALIN, TAMM41, TANAR, TANC1, TANC2, TANGO2, TANGO6, TANK, TAOK1, TAOK2, TAOK3,
TAP1, TAP2, TAPBP, TAPBPL, TAPT1, TAPT1-AS1, TARBP1, TARBP2, TARDBP, TARDBPP2, TARID, TARS1, TARS2, TARS3, TAS1R1, TAS1R3, TAS2R1, TAS2R41, TAS2R50, TAS2R6P, TASOR, TASOR2, TASP1, TAT, TAT-AS1,
TATDN1, TATDN2, TATDN2P1, TATDN3, TAX1BP1, TAX1BP1-AS1, TAX1BP3, TBATA, TBC1D1, TBC1D10A, TBC1D10B, TBC1D10C, TBC1D12, TBC1D13, TBC1D14, TBC1D15, TBC1D16, TBC1D17, TBC1D19, TBC1D2, TBC1D20, TBC1D21, TBC1D22A, TBC1D22B, TBC1D23,
TBC1D24, TBC1D25, TBC1D26, TBC1D28, TBC1D29P, TBC1D2B, TBC1D30, TBC1D31, TBC1D32, TBC1D3P1-DHX40P1, TBC1D3P5, TBC1D3P6, TBC1D3P7, TBC1D4, TBC1D5, TBC1D8, TBC1D8-AS1, TBC1D8B, TBC1D9, TBC1D9B, TBCA, TBCB, TBCC, TBCCD1, TBCD,
TBCEL, TBCK, TBILA, TBK1, TBKBP1, TBL1X, TBL1XR1, TBL2, TBL3, TBP, TBPL1, TBPL2, TBR1, TBX1, TBX10, TBX15, TBX18, TBX18-AS1, TBX19, TBX2, TBX20, TBX21, TBX22, TBX3, TBX3-AS1,
TBX4, TBX5, TBX5-AS1, TBX6, TBXA2R, TBXAS1, TBXT, TC2N, TCAF1, TCAIM, TCAM1P, TCAP, TCEA1, TCEA2, TCEA3, TCEAL1, TCEAL2, TCEAL3, TCEAL4, TCEAL7, TCEAL8, TCEAL9P1, TCEANC, TCEANC2, TCERG1,
TCERG1L, TCERG1P2, TCF12, TCF15, TCF19, TCF20, TCF21, TCF23, TCF24, TCF25, TCF3, TCF4, TCF4-AS1, TCF7, TCF7L1, TCF7L2, TCFL5, TCHHL1, TCHP, TCIM, TCIRG1, TCL1A, TCL1B, TCN1, TCN2,
TCOF1, TCP1, TCP11, TCP11L1, TCP11L2, TCP1P2, TCP1P3, TCTA, TCTN1, TCTN2, TCTN3, TDG, TDH, TDH-AS1, TDO2, TDP1, TDP2, TDRD1, TDRD10, TDRD12, TDRD3, TDRD5, TDRD6, TDRD6-AS1, TDRD7,
TDRD9, TDRKH, TDRKH-AS1, TDRP, TEAD1, TEAD2, TEAD3, TEAD4, TEC, TECPR1, TECPR2, TECR, TECRP2, TECTB, TEDC1, TEDC2, TEDC2-AS1, TEDDM1, TEF, TEFM, TEK, TEKT1, TEKT2, TEKT3, TEKT4,
TEKT4P3, TEKT5, TEKTIP1, TEKTL1, TELO2, Telomerase-vert, TEN1, TEN1-CDK3, TENM2, TENM3, TENM4, TENM4-AS1, TENT2, TENT4A, TENT4B, TENT5A, TENT5B, TENT5C, TENT5C-DT, TENT5D, TEP1, TEPSIN, TERB1, TERB2, TERC,
TERF1, TERF2, TERLR1, TERT, TES, TESC, TESK1, TESK2, TESMIN, TESPA1, TET1, TET2, TET3, TEX10, TEX12, TEX13C, TEX14, TEX14BP, TEX15, TEX19, TEX2, TEX22, TEX26, TEX26-AS1, TEX26-AS2,
TEX261, TEX264, TEX28, TEX29, TEX30, TEX35, TEX36, TEX36-AS1, TEX38, TEX41, TEX46, TEX47, TEX48, TEX53, TEX54, TEX55, TEX56P, TEX9, TF, TFAM, TFAP2A, TFAP2B, TFAP2C, TFAP2E, TFAP2E-AS1
